# abnormal protein localization to shmoo tip

Organism: Schizosaccharomyces pombe
Source: PomBase single-locus phenotype annotations

A cell phenotype in which the localization of a protein to the tip of a shmoo, or mating projection, is abnormal.

Genes whose perturbation gives this phenotype (2):
- myo51 (myosin type V): myo51delta (deletion, microscopy) PMID:25825517
- myo52 (myosin type V): myo52delta (deletion, microscopy) PMID:25825517

Further genes annotated to more specific terms (13):
acp1 acp2 cdc8 dni1 dni2 end4 fus1 gap1 mam2 map3 rgs1 rng8 rng9

Identifier: FYPO:0004802
Synonyms: abnormal protein localisation to shmoo tip; abnormal protein localization to mating projection tip
Parent terms: is a abnormal protein localization
Child terms with annotated genes: protein abnormally dispersed at shmoo tip (2); abolished protein localization to shmoo tip (6); abnormal protein localization to shmoo tip membrane (7); increased protein localization to actin fusion focus (3); decreased protein localization to actin fusion focus (7)
